GO0030431 sleep
Rattus norvegicus, miEAA, miRWalk GO mature

microRNAs (3):
- rno-miR-146a-5p
- rno-miR-132-3p
- rno-miR-128-3p
